# UBE2G2

Organism: Homo sapiens
Source: miEAA, miRTarBase mature

microRNAs (43):
hsa-miR-122-5p hsa-miR-125a-5p hsa-miR-1267 hsa-miR-128-3p hsa-miR-129-5p hsa-miR-1304-3p hsa-miR-143-5p hsa-miR-153-5p hsa-miR-218-5p hsa-miR-3065-3p hsa-miR-3135b hsa-miR-3173-5p hsa-miR-3193 hsa-miR-3652 hsa-miR-3664-5p hsa-miR-367-5p hsa-miR-3672 hsa-miR-374a-5p hsa-miR-4423-5p hsa-miR-4430 hsa-miR-449b-3p hsa-miR-4524a-3p hsa-miR-4639-3p hsa-miR-4797-5p hsa-miR-5007-5p
hsa-miR-500b-3p hsa-miR-504-3p hsa-miR-519d-5p hsa-miR-5693 hsa-miR-5698 hsa-miR-615-3p hsa-miR-6499-3p hsa-miR-6501-5p hsa-miR-6511b-5p hsa-miR-6794-3p hsa-miR-6799-3p hsa-miR-6807-5p hsa-miR-6811-5p hsa-miR-6849-3p hsa-miR-6864-3p hsa-miR-6871-3p hsa-miR-744-3p hsa-miR-8055
